Gene set: PCI6A
Species: Homo sapiens
Database: Harmonizome dataset DepMap CRISPR Gene Dependency
Description: Oral Cavity Squamous Cell Carcinoma cell line (Cancer Dependency Map)
Link: https://depmap.org/portal/cell_line/ACH-002298
Set type: cell line
Association: gene-cell line associations by sensitivity of cell line to gene knockdown
Measurement: relative cell proliferation

Genes (950):
ANKRD45 ARL5A SYT4 KATNBL1 PIGA RFTN1 ZNF641 DMGDH IRAK4 SCAND3 AZI2 LRRC36 NXPH3 ADAM23 HS3ST4 ENTHD1 TMEM237 MAPDA APOL3 DHRS3 SH3BGR SLAMF1 MMP10 HTR1F BLOC1S6
ACSM3 MS4A13 LRRC8A PDE6H TESK2 GDPD3 IL7 CD180 TNFAIP6 ZBTB6 UGT2B4 HYAL4 MAGEA10 MAGOHB KRTAP19-2 NAP1L4 FRMD5 ADAM21 FAM81A STBD1 RBM7 TMEM212 BRS3 BIVM OVOL1
ZBBX LIG4 DIPK2A CEACAM7 AKR1C2 TCEANC2 ZDHHC5 TMEM267 C4BPA NXPE1 TASL CCDC70 DSG4 SPATA9 ACSBG2 CMBL ZNF510 TNFSF4 TMEM42 CIBAR1 GPAT3 USP16 SELENON KCNAB3 BCL7C
SNAP25 ZNF165 PICK1 SLC46A3 ARMC1 BIRC3 SGCB TDRD10 PIGK CCN1 IL37 VN1R2 SAXO6 GOLPH3L PRND ZC2HC1A MTHFSD MPPED2 IL26 STARD9 TRMT11 UCMA ISG15 PXMP4 SMPX
MUSTN1 DUS4L COXFA4L3 GPT2 MOCS2 ADORA1 GDNF ZNF616 PRAME THNSL1 NEMP2 GBP7 DTWD1 ZNF416 AZIN2 RLIM PLAAT2 PHTF2 MIPOL1 SLC25A45 MAP3K7CL ZNF665 DESI2 ZNF99 NPVF
STX7 FRY CLEC17A DIS3L2 VPS50 TERB2 PIGF MANEA ZNF547 MITD1 DRICH1 HOOK1 FIMP1 ZNF226 TP53BP1 NANP TFPI H4C2 SCGB1D2 PIAS2 GINM1 FLRT3 CCDC38 SEPTIN4 CYP3A43
FKBP5 TMEM132B BEX1 PRSS21 YPEL2 GRPEL2 PMP2 PDGFC ARL1 DEFA4 ARHGAP24 SHLD1 CXorf38 ZC2HC1B ZNF2 TMEM67 PLSCR1 ZBTB25 RGS13 ARHGAP5 CPVL STAM2 UBASH3A NCK1 CASD1
ADA CFAP36 GAB4 ZBTB8A TMEM248 LGI1 FASTKD3 CCNYL1 PTAFR H4C9 IPCEF1 PLAAT5 LRRC28 OPALIN SLCO4C1 STMN2 MYH4 PPP3CB ZBTB8B ENTR1 NETO2 C22orf31 CBY2 OTOS FMR1
COCH LAIR2 CPXCR1 RBBP7 SPINK14 INSL4 IL12A SLC25A21 APCS TMPRSS11F KIAA0753 RESP18 MX1 CDKL3 GTF2I RHO KIF4B HEBP1 MS4A10 PPP3R1 ASAH1 TBX15 GIMAP8 PHACTR2 SMAP2
DEFB121 ZNF175 NUDT9 XKR3 DYNLT2B RPEL1 EXOG RRH AK1 NME5 STXBP4 ZNF782 TAS2R19 ZNF222 CMA1 SNX1 DPPA4 SEBOX IRGM TMEM51 ARHGAP9 SUSD4 TCEAL3 KRT83 PPID
TPD52L1 SPATA18 CFAP97 AKAP19 DYRK2 RPL22L1 DPY19L4 IFT38 NHLRC4 KCTD16 TBC1D30 TAS2R8 EDF1 S100A10 KANK4 S100A5 C2orf15 FOXN1 PPP2R5C SLC35A3 ZNF107 C2orf76 GNPNAT1 MSN MPI
H2BC17 ZFP69B GLUD2 SNX16 H4C8 RSPO2 CENPQ TRIM23 GPR139 ZDHHC23 FAM241A KRT80 SOFU1 RAP1GDS1 CST7 CCDC89 CNOT6 RAB5A KRT3 DCANP1 KLF8 SPOCD1 APIP SHC3 HENMT1
CCR1 NEFM MS4A12 NLRP4 PNRC2 FBXW10 FAM171B ABCA2 C10orf120 STAT4 PRSS22 IQCB1 CACNG6 NGF RUFY3 NUDT3 PIGW MOSPD2 ZNF736 SIGLECL1 SENP1 PTPN2 TMEM207 HOXC6 ARRB1
NDUFAF2 ELF1 H3C3 PLEKHG4 GRIA2 PLP2 CNRIP1 AADAC GGA1 BBS7 PACRGL AP3S1 ZNF652 PTGR2 FHL3 ALG10 ARHGEF38 SETD4 ENDOU HLA-DMA IL32 AIF1 PIGL C1orf54 PEBP4
KCTD11 CTIF CAPRIN1 PGBD1 MS4A1 MARCKSL1 IFT80 RRAGB MAP7D2 CCDC175 PEX13 ADAM10 PLSCR3 ZC3H15 HSPA12A AKNAD1 ZNF684 ZNF677 SYT11 ERLN OSBPL9 DCAF6 KATNA1 EVI2A TXNDC9
YIPF5 MYL9 BTBD8 FBLN7 MED16 OGN VNN2 MEIG1 RBPMS SCN3A ZNF773 HMGN5 MRAP2 BECN1 TIA1 GALNTL5 MEF2A MCPH1 MPDU1 ERCC6L ACAP2 CSRP1 FAM81B LBHD1 MINDY3
CST11 KRTAP19-6 ARF3 SLC9A9 CBLN4 VGLL3 VPS26C SPOPL C9 ITGA1 KCTD8 C5orf22 GALE CYP2C9 GARIN1B JCHAIN H3C7 CSK ZNF101 DCP2 LCN8 HORMAD1 CD38 EHHADH SPMIP5
GGCT KCNA4 UFSP2 UBE2D1 UEVLD DSC2 TEX101 C1QTNF6 UBE3C HMGCLL1 SELENOK CASP3 MPPE1 GHRHR GPALPP1 ZFYVE27 PARP11 SPATA46 TASP1 ZNF559 CD53 RSPRY1 KRTAP19-7 HR MPHOSPH6
ZNF667 SPINK9 PLA2G3 XIRP2 SYT9 SYPL1 PAIP2 CNGA1 USP46 FAM217B KRT9 DYNC1LI2 EEIG1 SDCBP GTSF1 ZNF211 DSG3 DCDC2B ZNF564 ITGBL1 ZNF571 MTNR1B PARP15 H2BC10 ATG12
BNIP3 SLFN13 FBXO6 SLC25A25 LCN15 ERI2 DCUN1D4 ANKRD62 TRIM41 C16orf46 FAIM DAP RORC DYNC1LI1 SNTA1 BPIFA1 CCDC30 TC2N SI ZMYND19 ALG5 DNAL4 FLVCR2 ACAA2 KLRC2
PAM ARMCX3 ZNF625 DCXR G3BP1 MRFAP1 ZNF511 TXNDC16 EDARADD WDR72 TASOR SLC39A8 NLRP8 CCDC182 NPTXR C1orf94 RSPH14 P2RY10 KLHL41 GSTM2 SCGB2A2 CCDC91 H3C6 ABRACL PPP2R1B
UBLCP1 CYTH1 NECAB2 CDK8 RNF13 GARNL3 MPIG6B SCNN1G CALCOCO2 ZNF283 MS4A14 S100A2 CARTPT CEP95 SLC12A6 CCL17 GRB10 PHYHIPL SORD KIF2A WDR41 RAB3GAP1 KICS2 TCAIM TLCD4
MFSD11 NLRC5 CNGA3 TSPAN5 FAABTP SCEL NMI ZNF430 EHF FSCB SLC22A10 EHBP1L1 GRM2 MATR3 APOH SPANXN2 RAB35 FADD AZIN1 CIB4 ARHGEF9 CKMT2 ZNF555 STKLD1 DEFB115
CCP110 ZNF502 DENND1C APOL5 PTGES3 SLCO1B1 CHRNA7 CYSLTR1 LIPT1 DSTN PLEK H4C3 PRKCD UGT3A2 TM7SF2 VDAC2 VPS33B AMMECR1 SLC39A14 LPCAT3 IL25 TDRKH FAAP24 ATG101 SH3GL3
PPP1R37 CRBN MYCBP SPINK4 KRT37 FUNDC1 CXCL17 IL36B C19orf12 KRTAP19-4 MROH9 HAPLN1 FLG2 GARIN2 FAM13A FXR2 JARID2 CYP11B1 JMJD7 MKLN1 SPAM1 ZSCAN29 N4BP2L1 GNLY SAV1
RBFOX3 NCR2 IER3IP1 ZNF83 C14orf119 C5orf52 JMJD1C TAGLN3 LRRN1 LRRN4CL PAGE5 THEM4 ZNF594 CIMIP1 ALKBH3 EFCAB13 TMEM50B TFEC UBE2V2 TMEM182 FAM111A MAP2K5 TMX1 SLC13A2 RBMS1
SLC7A9 TEX26 NRM CIP2A LY96 MMP3 ZMYM5 TCP11L1 DRG1 RNASE2 C11orf68 HOXD3 CFAP43 TMEM95 STXBP5L TBC1D32 SLC25A40 BAZ2A ZNF300 SPAG4 TMEM230 PSMB11 METTL6 GPSM2 WDR76
SHROOM4 OSBPL8 NEU3 TOM1L2 MRPL42 MMP19 PIP5K1B EFS IFT20 MUC20 RALGPS1 SNAP29 UBE2T TAGLN2 CIZ1 PIGS MTNAP1 KRT76 BMP3 STK39 RSU1 PRKAG1 H3C4 SLC5A5 AKR1C3
SPG11 BBS1 MED13 CCNB2 ZNF675 SERPINA6 PIGP CCDC51 SLC25A33 TMCO2 SP100 CNTNAP4 ATG16L1 KRT10 HTRA2 IFT88 SOST PHF10 USP40 DYNC2LI1 UGP2 USP18 H2AC21 RD3L TRIM69
GALNT5 ITGA2 RAB5B TESPA1 HIKESHI ITGB1BP2 PNMA2 SYNCRIP PHYHD1 IFT57 NSFL1C CHST9 TMIGD1 DEFB128 CEP97 PGM3 NHS MS4A5 VDAC3 SPATA31E1 BGLAP WWP1 ADAM17 CDH17 TROAP
FAM47B UQCC5 H2AC1 RHOJ GPCPD1 SMPD3 CALCOCO1 STX12 FUBP1 NABP2 MEI4 ZNF224 CCNC KRTCAP2 SYCP3 SPMIP7 A1BG CTSG TMEM144 NMS CLRN3 RAD9B ACY3 ZNF586 CCL18
EFNB2 KLRF1 TGFBR1 NIPSNAP2 ICA1 GON4L SRI TAS2R41 PLA2R1 TECR C11orf16 TRMT6 HHAT IL36G TRPM3 MSX1 RNF10 KPTN ZNF530 BOLA3 UFC1 FAAH2 PPCS ARRDC2 CCDC88A
SELENOP CHD1L CSPG5 TAF13 PIGU NTMT2 TAC3 CTXN2 PIERCE2 UCP2 EDC4 SH3BGRL2 CFAP90 SGCA C1D LGALS12 H3-4 NEK1 DTX3 MMP14 FAM76A LMBRD2 CTSS ATXN1L HDHD5
PNPLA8 MIX23 WRN SPAST COMMD9 EIF4EBP2 ABITRAM ESCO2 CTSE CCNA1 TMEM167B PDZRN4 RNF212B XDH NFATC4 C2CD4A CCDC110 MB CBX1 SESTD1 ZNF844 KCNIP4 KRT12 CDK14 KCTD6
ADIG RPH3A ZSCAN20 GSTO1 PPIP5K1 HMMR GSDMA SLC26A5 ZNF484 GNG7 SLC35D2 CD1E STK11IP CUZD1 H2BC26 MAP4K2 FKBPL RXYLT1 KRT72 NUSAP1 NIT2 CNEP1R1 PLXDC2 DEPDC1 ZNF232
HEATR3 BIK TMEM117 CCDC184 LMOD3 MOSPD3 TMT1A ZNF583 FAM124B THEMIS2 ZNF426 BRIP1 KHDRBS3 H1-6 RCOR1 CCDC63 KRT77 KMT5B STXBP3 S100A12 C19orf25 ZNF382 SFTPA1 HLA-DMB SULT1C2
DPM1 MME PLEKHO1 ANKRD53 PPP2R2A CFAP410 NUCKS1 GGNBP2 NMNAT1 PEMT SLC24A1 VPS45 PEX14 RNLS COL4A3 IL6ST ZSCAN23 CPNE5 IKZF4 CEP152 AAR2 LHX4 CD101 GALNT1 ACTC1
DAZL DYSF ZMYND10 NASP IL27 ZFP92 GLMN HIRIP3 LUC7L2 CRIPT MAP3K7 RXFP2 MRPS33 SETDB2 DDX19B CPA5 CD200 MYOC FPGT ANTXR1 SPATA4 MYH14 COMMD1 TRIM26 NT5C3B
